Organism: Homo sapiens
Source: Harmonizome dataset HMDB Metabolites of Enzymes
Set type: metabolite
Association: protein-metabolite associations by manual literature curation
Measurement: association by literature curation

Genes (34):
- APOA4 (apolipoprotein A4)
- PLB1 (phospholipase B1)
- LIPE (lipase E, hormone sensitive type)
- CPT1B (carnitine palmitoyltransferase 1B)
- MOGAT1 (monoacylglycerol O-acyltransferase 1)
- LIPA (lipase A, lysosomal acid type)
- MOGAT2 (monoacylglycerol O-acyltransferase 2)
- DGAT1 (diacylglycerol O-acyltransferase 1)
- PNLIPRP1 (pancreatic lipase related protein 1)
- APOA1 (apolipoprotein A1)
- MOGAT3 (monoacylglycerol O-acyltransferase 3)
- PNPLA3 (patatin like domain 3, 1-acylglycerol-3-phosphate O-acyltransferase)
- PNPLA4 (patatin like domain 4, phospholipase and triacylglycerol lipase)
- LPL (lipoprotein lipase)
- P4HB (prolyl 4-hydroxylase subunit beta)
- PNLIPRP2 (pancreatic lipase related protein 2 (gene/pseudogene))
- APOB (apolipoprotein B)
- CPT1A (carnitine palmitoyltransferase 1A)
- CES1 (carboxylesterase 1)
- LIPG (lipase G, endothelial type)
- APOE (apolipoprotein E)
- MTTP (microsomal triglyceride transfer protein)
- CPT2 (carnitine palmitoyltransferase 2)
- APOA5 (apolipoprotein A5)
- DGAT2 (diacylglycerol O-acyltransferase 2)
- PNLIP (pancreatic lipase)
- APOC3 (apolipoprotein C3)
- LIPC (lipase C, hepatic type)
- CEL (carboxyl ester lipase)
- LIPF (lipase F, gastric type)
- CD36 (CD36 molecule (CD36 blood group))
- SLC27A1 (solute carrier family 27 member 1)
- CETP (cholesteryl ester transfer protein)
- MGLL (monoglyceride lipase)

Set: TG(24:1(15Z)/18:3(9Z,12Z,15Z)/18:4(6Z,9Z,12Z,15Z))
Link: http://www.hmdb.ca/metabolites/HMDB52295
